Gene set: P-type ATPase, phosphorylation site
Species: Homo sapiens
Database: Harmonizome dataset InterPro Predicted Protein Domain Annotations
Link: https://www.ebi.ac.uk/interpro/entry/IPR018303
Set type: protein domain
Association: protein-protein domain associations by sequence similarity to domain signatures
Measurement: association by computational motif search

Genes (36):
- ATP11C (ATPase phospholipid transporting 11C (ATP11C blood group))
- ATP2B2 (ATPase plasma membrane Ca2+ transporting 2)
- ATP7B (ATPase copper transporting beta)
- ATP8B4 (ATPase phospholipid transporting 8B4 (putative))
- ATP13A1 (ATPase 13A1)
- ATP2B4 (ATPase plasma membrane Ca2+ transporting 4)
- ATP8B3 (ATPase phospholipid transporting 8B3)
- ATP2C2 (ATPase secretory pathway Ca2+ transporting 2)
- ATP13A3 (ATPase 13A3)
- ATP2A2 (ATPase sarcoplasmic/endoplasmic reticulum Ca2+ transporting 2)
- ATP8A2 (ATPase phospholipid transporting 8A2)
- ATP2B3 (ATPase plasma membrane Ca2+ transporting 3)
- ATP2A1 (ATPase sarcoplasmic/endoplasmic reticulum Ca2+ transporting 1)
- ATP11B (ATPase phospholipid transporting 11B (putative))
- ATP2C1 (ATPase secretory pathway Ca2+ transporting 1)
- ATP2A3 (ATPase sarcoplasmic/endoplasmic reticulum Ca2+ transporting 3)
- ATP1A2 (ATPase Na+/K+ transporting subunit alpha 2)
- ATP10B (ATPase phospholipid transporting 10B (putative))
- ATP7A (ATPase copper transporting alpha)
- ATP9B (ATPase phospholipid transporting 9B)
- ATP13A5 (ATPase 13A5)
- ATP8B1 (ATPase phospholipid transporting 8B1)
- ATP12A (ATPase H+/K+ transporting non-gastric alpha2 subunit)
- ATP2B1 (ATPase plasma membrane Ca2+ transporting 1)
- ATP13A4 (ATPase 13A4)
- ATP10A (ATPase phospholipid transporting 10A (putative))
- ATP4A (ATPase H+/K+ transporting subunit alpha)
- ATP1A1 (ATPase Na+/K+ transporting subunit alpha 1)
- ATP9A (ATPase phospholipid transporting 9A)
- ATP13A2 (ATPase cation transporting 13A2)
- ATP8B2 (ATPase phospholipid transporting 8B2)
- ATP1A4 (ATPase Na+/K+ transporting subunit alpha 4)
- ATP11A (ATPase phospholipid transporting 11A)
- ATP10D (ATPase phospholipid transporting 10D (putative))
- ATP1A3 (ATPase Na+/K+ transporting subunit alpha 3)
- ATP8A1 (ATPase phospholipid transporting 8A1)
